Disease: metaphyseal dysplasia
Species: Xenopus laevis
Database: Alliance of Genome Resources disease annotations
Description: An osteochondrodysplasia that is characterized by abnormally broad ends of the arm and leg long bones resembling a boat oar or paddle due to enlargement of the spongy inner layer of bone.
Identifier: DOID:0080019
Synonyms: Bakwin-Krida syndrome; Edwin Pyle disease; metaphyseal dysplasia, Pyle type; metaphyseal dysplasia with little involvement of the cranial bones; PYL; Pyle's disease
Parent terms: is a osteochondrodysplasia
Child terms with annotated genes: Shwachman-Diamond syndrome (4); Jansen's metaphyseal chondrodysplasia (2); Schmid metaphyseal chondrodysplasia (2); osteosclerotic metaphyseal dysplasia (1)
Evidence codes: IEA electronic annotation

Associated genes (1):
- sfrp4.L (secreted frizzled related protein 4 L homeolog): implicated via orthology, IEA based on SFRP4 (Hsa)

Further genes annotated to more specific terms (9):
pth1r.L, efl1.S, efl1.L, sbds.L, col10a1.S, pth1r.S, col10a1.L, lrrk1.L, sbds.S
